Organism: Rattus norvegicus
Source: Rat Genome Database disease ontology annotations
Evidence codes: ISO sequence orthology

Genes annotated directly (1):
- Sftpb (surfactant protein B): ISO PMID:10378403; ISO from ClinVar PMID:11076040 | ameliorates, ISO PMID:28581337

Disease: Congenital Deficiency of Pulmonary Surfactant Protein B
Identifier: DOID:9002379
Synonyms: Congenital Surfactant Protein-B Deficiency; Pulmonary Surfactant Protein B, Deficiency of; Surfactant Protein B Deficiency
Parent terms: is a pulmonary alveolar proteinosis
